NKAIN2
Homo sapiens, miEAA, NPInter mature

microRNAs (49):
hsa-miR-105-3p, hsa-miR-124-3p, hsa-miR-1244, hsa-miR-1258, hsa-miR-142-3p, hsa-miR-144-3p, hsa-miR-154-3p, hsa-miR-16-2-3p, hsa-miR-185-3p, hsa-miR-190b-5p, hsa-miR-195-3p, hsa-miR-2115-3p, hsa-miR-221-3p, hsa-miR-2909, hsa-miR-297, hsa-miR-31-3p, hsa-miR-3115, hsa-miR-3117-3p, hsa-miR-3122, hsa-miR-3126-3p, hsa-miR-3128, hsa-miR-3145-3p, hsa-miR-3158-3p, hsa-miR-3169, hsa-miR-3174,
hsa-miR-33a-3p, hsa-miR-340-3p, hsa-miR-4260, hsa-miR-4288, hsa-miR-4298, hsa-miR-4307, hsa-miR-4320, hsa-miR-4326, hsa-miR-449c-3p, hsa-miR-485-3p, hsa-miR-487a-3p, hsa-miR-498-5p, hsa-miR-512-3p, hsa-miR-520a-3p, hsa-miR-544a, hsa-miR-587, hsa-miR-607, hsa-miR-632, hsa-miR-635, hsa-miR-641, hsa-miR-651-5p, hsa-miR-888-3p, hsa-miR-921, hsa-miR-936
